Organism: Saccharomyces cerevisiae S288C
Source: Gene Ontology annotations
Aspect: molecular function
Evidence codes: IBA biological aspect of ancestor

Genes annotated directly (1):
- SUR2 (sphingosine hydroxylase): enables, IBA

GO term: sphingolipid delta-4 desaturase activity
Catalysis of the reaction: an N-acylsphinganine + 2 Fe(II)-[cytochrome b5] + O2 + 2 H+ = an N-acylsphing-4-enine + 2 Fe(III)-[cytochrome b5] + 2 H2O.
Identifier: GO:0042284
Synonyms: delta-4 sphingolipid desaturase activity
Parent terms: is a oxidoreductase activity, acting on paired donors, with oxidation of a pair of donors resulting in the reduction of molecular oxygen to two molecules of water
